Organism: Caenorhabditis elegans
Source: WormEnrichr library GO Biological Process AutoRIF
Set type: genes linked to the term through PubMed papers that mention both

Genes (27):
- vps-29 (Vacuolar protein sorting-associated protein 29)
- snx-1 (PX domain-containing protein)
- snx-3 (Sorting nexin-3)
- mab-20 (Semaphorin-2A)
- mab-5 (Homeobox protein mab-5)
- che-14 (SSD domain-containing protein)
- txl-1 (Thioredoxin-like protein)
- rdy-2 (MARVEL domain-containing protein)
- vab-1 (Ephrin receptor 1)
- lin-22 (Helix-loop-helix protein lin-22)
- pag-3 (Zinc finger protein GFI1 homolog pag-3)
- vha-5 (V-type proton ATPase 116 kDa subunit a 2)
- vab-3 (Paired box protein 6 homolog)
- lin-32 (Protein lin-32)
- dpy-11 (Thioredoxin-related transmembrane protein 1)
- unc-3 (Transcription factor unc-3)
- alr-1 (Homeobox ARX homolog alr-1)
- mab-21 (Protein male abnormal 21)
- egl-5 (Homeobox protein egl-5)
- lit-1 (Serine/threonine kinase NLK)
- lgc-34 (Neurotransmitter-gated ion-channel ligand-binding domain-containing protein)
- mab-3 (Protein male abnormal 3)
- sax-3 (Protein sax-3)
- daf-6 (SSD domain-containing protein)
- mom-4 (Mitogen-activated protein kinase kinase kinase mom-4)
- igdb-2 (Ig-like and fibronectin type-III domain-containing protein 2)
- efn-4 (Ephrin-4)

Gene list: sensory organ morphogenesis (GO:0090596)
